microRNA set: C9orf16
Species: Homo sapiens
Database: miEAA, NPInter mature

microRNAs (36):
- hsa-miR-4279
- hsa-miR-323a-3p
- hsa-miR-765
- hsa-miR-653-5p
- hsa-miR-141-3p
- hsa-miR-145-3p
- hsa-miR-219a-5p
- hsa-miR-27b-3p
- hsa-miR-22-3p
- hsa-miR-493-3p
- hsa-miR-19b-1-5p
- hsa-miR-630
- hsa-miR-4303
- hsa-miR-19a-3p
- hsa-miR-373-3p
- hsa-miR-512-3p
- hsa-miR-450b-3p
- hsa-miR-3176
- hsa-miR-198
- hsa-miR-4271
- hsa-miR-19b-2-5p
- hsa-miR-885-3p
- hsa-miR-338-3p
- hsa-miR-875-3p
- hsa-miR-4267
- hsa-miR-887-3p
- hsa-miR-1178-3p
- hsa-miR-27a-3p
- hsa-miR-339-3p
- hsa-miR-2861
- hsa-miR-625-3p
- hsa-miR-219a-1-3p
- hsa-miR-616-3p
- hsa-miR-639
- hsa-miR-1324
- hsa-miR-574-3p
